# increased vegetative cell length

Organism: Schizosaccharomyces pombe
Source: PomBase single-locus phenotype annotations
Further genes annotated only to more specific terms: 886

A cell morphology phenotype observed in the vegetative growth phase of the life cycle in which cell length, i.e. the maximum distance between the cell ends, is greater than normal.

Genes whose perturbation gives this phenotype (6):
- SPOM_SPNCRNA.323 (ncRNA): SPNCRNA.323delta (deletion, microscopy) PMID:34984977
- SPOM_SPNCRNA.412 (ncRNA): SPNCRNA.412delta (deletion, microscopy) PMID:34984977
- SPOM_SPNCRNA.934 (ncRNA): SPNCRNA.934delta (deletion, microscopy) PMID:34984977
- SPOM_SPNCRNA.941 (ncRNA): SPNCRNA.236delta145-922 (partial_nucleotide_deletion, microscopy) PMID:34984977
- sty1 (mitogen-activated protein kinase Sty1): sty1delta (deletion, microscopy) PMID:27746023; sty1-T97A (amino_acid_mutation, Not assayed or wild type, microscopy) PMID:27746023
- wis1 (mitogen-activated protein kinase kinase Wis1): wis1delta (deletion, microscopy) PMID:27746023

Identifier: FYPO:0006634
Synonyms: increased cell length during vegetative growth
Parent terms: is a abnormal vegetative cell shape; is a increased cell length
Child terms with annotated genes: elongated vegetative cell (888)
